1-acylglycerophosphocholine O-acyltransferase activity
Gallus gallus, Gene Ontology annotations

Catalysis of the reaction: 1-acyl-sn-glycero-3-phosphocholine + acyl-CoA = phosphatidylcholine + CoA.

Identifier: GO:0047184
Parent terms: is a acyltransferase activity, transferring groups other than amino-acyl groups
Aspect: molecular function
Evidence codes: IBA biological aspect of ancestor; IEA electronic annotation; ISS sequence or structural similarity

Genes annotated directly (5):
- PRDX6 (peroxiredoxin 6): enables, IEA; ISS
- LPCAT3 (lysophosphatidylcholine acyltransferase 3): enables, IEA; IBA
- CAPNS2 (calpain small subunit 2): enables, IEA
- MBOAT2 (membrane bound O-acyltransferase domain containing 2): enables, IEA; ISS
- LPCAT1 (lysophosphatidylcholine acyltransferase 1): enables, IEA
